Organism: Homo sapiens
Source: Harmonizome dataset CTD Gene-Chemical Interactions
Set type: chemical
Association: gene-chemical associations by manual literature curation
Measurement: association by literature curation

Genes (24):
SLC2A1, HELLS, CAT, IL33R, TNF, RAD51AP1, CHEK1, STMN1, NUP54, CXCL8, CCNB1, FOSL1, UGT1A10, UGT1A8, UGT1A3, PIK3R5, VEGFA, TFRC, GSTP1, MCM3, UGT1A7, RIF1, PHEX, IL1A

Gene set: Anthralin
Link: http://ctdbase.org/detail.go?type=chem&acc=D000875
